GO term: polyprenol catabolic process
Species: Bos taurus
Database: Gene Ontology annotations
Description: The chemical reactions and pathways resulting in the breakdown of polyprenols, prenols with more than 4 isoprenoid residues, which may be all-trans, or a mixture of cis and trans.
Identifier: GO:0016095
Synonyms: polyprenol breakdown; polyprenol catabolism; polyprenol degradation
Parent terms: is a isoprenoid catabolic process; is a polyprenol metabolic process; is a alcohol catabolic process
Aspect: biological process
Evidence codes: IEA electronic annotation

Genes annotated directly (1):
- SRD5A3 (steroid 5 alpha-reductase 3): involved in, IEA
